# GTP cyclohydrolase I activity

Organism: Saccharomyces cerevisiae S288C
Source: Gene Ontology annotations
Aspect: molecular function
Evidence codes: IBA biological aspect of ancestor; IEA electronic annotation; IMP mutant phenotype; RCA reviewed computational analysis

Catalysis of the reaction: GTP + H2O = 7,8-dihydroneopterin 3'-triphosphate + formate + H+.

Genes annotated directly (1):
- FOL2 (GTP cyclohydrolase I): enables, IMP PMID:8573145; IEA; IBA; RCA (part of chorismate metabolic process; occurs in cytosol; has input water; has input GTP(4-); has output hydron); 2 more

Identifier: GO:0003934
Parent terms: is a GTP cyclohydrolase activity
